Organism: Homo sapiens
Source: TFLink, small- and large-scale evidence

Targets (1):
- MYC (MYC proto-oncogene, bHLH transcription factor)

Transcription factor: CNBP (CCHC-type zinc finger nucleic acid binding protein)
